# CAAX-box protein maturation

Organism: Rattus norvegicus
Source: Gene Ontology annotations
Aspect: biological process
Evidence codes: IEA electronic annotation; ISO sequence orthology

A series of specific posttranslational modifications to the CAAX box region of CAAX box proteins. CAAX box proteins are eukaryotic proteins that contain a CAAX motif where the C is a cysteine, the two A residues are aliphatic amino acids and the X can be one of several amino acids. The CAAX-box proteins undergo three sequential, enzymatic, post-translational modifications essential to their targeting: First, the proteins are prenylated by one of two prenyltransferases called farnesyltransferase and geranylgeranyltransferase-I. Prenylation results in the covalent attachment of either farnesyl or geranylgeranyl isoprenoid groups to the cysteine in the CAAX box motif. Prenylation is followed by proteolytic removal of the last three amino acids of the protein (AAX). Finally, the newly exposed carboxylate group of the isoprenylcysteine is methylated by an ER-associated prenyl-dependent carboxylmethyltransferase.

Genes annotated directly (2):
- Rap1gds1 (Rap1 GTPase-GDP dissociation stimulator 1): involved in, IEA; ISO
- Rce1 (Ras converting CAAX endopeptidase 1): involved in, IEA; ISO

Genes annotated directly: involved in, ISO (4):
Icmt, Fnta, Fntb, Pggt1b

Further genes annotated to more specific terms (5):
- Usp17l8 (ubiquitin specific peptidase 17 like family member 8)
- Usp17la (ubiquitin specific peptidase 17-like A)
- Usp17la2 (ubiquitin specific peptidase 17-like a2)
- Usp17lh (ubiquitin specific peptidase 17 like H)
- Zmpste24 (zinc metallopeptidase STE24)

Identifier: GO:0080120
Parent terms: is a protein maturation
Child terms with annotated genes: CAAX-box protein processing (6)
